Organism: Saccharomyces cerevisiae S288C
Source: Saccharomyces Genome Database phenotype annotations

Genes whose perturbation gives this phenotype (44):
- ALD6 (aldehyde dehydrogenase (NADP(+)) ALD6): null, homozygous diploid, systematic mutation set PMID:24189258
- ALF1 (Alf1p): null, homozygous diploid, systematic mutation set PMID:24189258
- ARD1 (peptide alpha-N-acetyltransferase complex A subunit ARD1): null, homozygous diploid, systematic mutation set PMID:24189258
- ARO2 (bifunctional chorismate synthase/riboflavin reductase): null, homozygous diploid, systematic mutation set PMID:24189258
- ASC1 (40S ribosomal protein RACK1 ASC1): null, homozygous diploid, systematic mutation set PMID:24189258
- DUN1 (serine/threonine protein kinase DUN1): null, homozygous diploid, systematic mutation set PMID:24189258
- ENV9 (Env9p): null, homozygous diploid, systematic mutation set PMID:24189258
- ERG5 (C-22 sterol desaturase): null, homozygous diploid, systematic mutation set PMID:24189258
- FAT1 (long-chain fatty acid transporter FAT1): null, homozygous diploid, systematic mutation set PMID:24189258
- GET1 (GET complex subunit GET1): null, homozygous diploid, growth defect suppressed by the addition of 28 ug/ml oleic acid PMID:24189258; null, homozygous diploid, systematic mutation set PMID:24189258
- GET2 (GET complex subunit GET2): null, homozygous diploid, systematic mutation set PMID:24189258
- GET3 (guanine nucleotide exchange factor GET3): null, homozygous diploid, systematic mutation set PMID:24189258
- GLY1 (threonine aldolase GLY1): null, homozygous diploid, systematic mutation set PMID:24189258
- ILV1 (threonine ammonia-lyase ILV1): null, homozygous diploid, systematic mutation set PMID:24189258
- IZH2 (PAQR-type receptor): null, homozygous diploid, systematic mutation set PMID:24189258
- MEH1 (Meh1p): null, homozygous diploid, systematic mutation set PMID:24189258
- MGA2 (Mga2p): null, homozygous diploid, growth defect suppressed by the addition of 28 ug/ml oleic acid PMID:24189258; null, homozygous diploid, systematic mutation set PMID:24189258
- NAT1 (peptide alpha-N-acetyltransferase complex A subunit NAT1): null, homozygous diploid, systematic mutation set PMID:24189258
- OAF1 (oleate-activated transcription factor OAF1): null, homozygous diploid, systematic mutation set PMID:24189258
- PEX29 (Pex29p): null, homozygous diploid, systematic mutation set PMID:24189258
- PEX8 (Pex8p): null, homozygous diploid, systematic mutation set PMID:24189258
- PIP2 (oleate-activated transcription factor PIP2): null, homozygous diploid, systematic mutation set PMID:24189258
- POP2 (CCR4-NOT core DEDD family RNase subunit POP2): null, homozygous diploid, systematic mutation set PMID:24189258
- PTC1 (type 2C protein phosphatase PTC1): null, homozygous diploid, systematic mutation set PMID:24189258
- RIC1 (Ric1p): null, homozygous diploid, systematic mutation set PMID:24189258
- RPL31A (60S ribosomal protein eL31 RPL31A): null, homozygous diploid, systematic mutation set PMID:24189258
- RPL34B (60S ribosomal protein eL34 RPL34B): null, homozygous diploid, systematic mutation set PMID:24189258
- SIR2 (NAD-dependent histone deacetylase SIR2): null, homozygous diploid, systematic mutation set PMID:24189258
- SLC1 (1-acylglycerol-3-phosphate O-acyltransferase SLC1): null, homozygous diploid, systematic mutation set PMID:24189258
- SNF4 (AMP-activated serine/threonine-protein kinase regulatory subunit SNF4): null, homozygous diploid, systematic mutation set PMID:24189258
- SPT4 (transcription elongation factor SPT4): null, homozygous diploid, systematic mutation set PMID:24189258
- SSH1 (Ssh1p): null, homozygous diploid, systematic mutation set PMID:24189258
- SSM4 (E3 ubiquitin-protein ligase SSM4): null, homozygous diploid, systematic mutation set PMID:24189258
- STP1 (Stp1p): null, homozygous diploid, systematic mutation set PMID:24189258
- SWI3 (Swi3p): null, homozygous diploid, systematic mutation set PMID:24189258
- TOM5 (Tom5p): null, homozygous diploid, systematic mutation set PMID:24189258
- TRP1 (phosphoribosylanthranilate isomerase TRP1): null, homozygous diploid, systematic mutation set PMID:24189258
- TRP5 (tryptophan synthase TRP5): null, homozygous diploid, systematic mutation set PMID:24189258
- UBC7 (E2 ubiquitin-conjugating protein UBC7): null, homozygous diploid, systematic mutation set PMID:24189258
- UBP3 (mRNA-binding ubiquitin-specific protease UBP3): null, homozygous diploid, systematic mutation set PMID:24189258
- UBX2 (Ubx2p): null, homozygous diploid, growth defect suppressed by the addition of 28 ug/ml oleic acid PMID:24189258; null, homozygous diploid, systematic mutation set PMID:24189258
- VPS64 (Vps64p): null, homozygous diploid, systematic mutation set PMID:24189258
- YCR050C (uncharacterized protein): null, homozygous diploid, systematic mutation set PMID:24189258
- YPK1 (serine/threonine protein kinase YPK1): null, homozygous diploid, systematic mutation set PMID:24189258

Phenotype: resistance to chemicals: decreased (pomecin A)
Parent terms: is a resistance to chemicals: decreased
